# Autoimmune oophoritis

Organism: Homo sapiens
Source: Enrichr library Rare Diseases AutoRIF Gene Lists
Set type: genes associated with a disease
Resource: https://amp.pharm.mssm.edu/geneshot/

Genes (21):
ANG, AIRE, AMH, BAX, ZP3, ACR, CD28, AMHR2, POMC, CASP3, ZP1, CTLA4, ZP2, PIP, CD5, TSN, CD40, CYP19A1, CD4, ZP4, APC
